CEBPB
Homo sapiens, Harmonizome dataset JASPAR Predicted Human Transcription Factor Targets 2025

CCAAT/enhancer binding protein (C/EBP), beta. This intronless gene encodes a transcription factor that contains a basic leucine zipper (bZIP) domain. The encoded protein functions as a homodimer but can also form heterodimers with CCAAT/enhancer-binding proteins alpha, delta, and gamma. Activity of this protein is important in the regulation of genes involved in immune and inflammatory responses, among other processes. The use of alternative in-frame AUG start codons results in multiple protein isoforms, each with distinct biological functions. [provided by RefSeq, Oct 2013] (NCBI Entrez Gene Database, 1051)

Link: https://ncbi.nlm.nih.gov/gene/1051
Set type: transcription factor
Association: target gene-transcription factor associations predicted using known transcription factor binding site motifs
Measurement: association by computational motif search

Genes (512):
H4C15, H3C7, PRR20E, SLC39A13-AS1, NECAP1, SAXO5, H2BC4, EMB, PCDHGA9, RSL24D1, H2AC11, BOLA1, H2AC21, ACTA2, PUS7L, CASP1, ZC2HC1A, SLC28A2, DSG3, RPS24, RNASE7, MALRD1, RCBTB2, OR8H2, GABPA,
PNKD, TSPAN32, FXR1, PROC, FCRLB, SLC27A4, NFX1, MOCS3, DPM1, SUPT20HL1, ANKRD42, RIMKLB, RANBP2, SLC38A1, NLRP2B, NSRP1, IZUMO3, WASF2, RHOB, KIRREL3, SYT12, MTG1, CYB5R2, UGT2B4, SGPP2,
ABCG1, MIA3, HGD, MDM4, TOR1AIP1, SLTM, H3C13, LUC7L2, VPS26A, NOTCH2, ANXA10, NLRP3, SH3BGRL, HMGN5, SPTLC1, CARD16, LMAN1L, MOSMO, ZNF331, MIURF, IRAK4, ZKSCAN2, VEGFD, CBFB, DAD1,
EPX, USP25, NAPEPLD, CDC5L, SPATA7, OR4D11, HOXA10, HOXA10-HOXA9, TLR8, LAMA4, TRIM6-TRIM34, VSTM2A, INO80C, PCDHA9, SPNS1, MRPS35, TFB2M, HNRNPA1, CBX5, NUDT7, AKR1C1, HSPA9, CA10, IL3RA, AKAP17A,
STK11, RAB27A, RABEPK, TMEM255A, MIS18BP1, TESK2, TMEM102, AREG, ZNF444, OTUB2, EFHD1, APBB1IP, PYDC2, NIPAL3, HPDL, MYOCOS, FLNB, NFIL3, COQ10B, PDGFRA, RHNO1, ZNF212, TSPAN8, LYRM2, ARMC6,
EEF1AKMT1, H2BC13, TGM7, ZNF114, IKBKG, INSIG2, CCNG2, ZNF461, PINLYP, TET1, ANXA1, C2CD3, PPME1, SDHB, PLCG2, APOBEC3A_B, GBE1, UBE2V2, DNASE1L3, CAPN13, MFAP5, KIF5A, VPS45, H2AC4, EIF5AL1,
ALDH3A2, HNRNPA1L2, ERICH5, HPX, CTRB1, AURKB, OR10A7, CLCA4, FZD6, KDM5D, RAMACL, CLPB, MTM1, IFI35, TAC4, FANCI, SWAP70, N4BP3, SRSF7, GEMIN6, ZNF275, TMEM244, LCMT1, HSFY1, KBTBD3,
CAMKMT, PREPL, NKAPD1, PIH1D2, HOXA6, KPNA6, SMAD1, ZNF549, CDCP2, KNL1, ARHGAP24, GFER, BTK, RPL36A, ZNF667, TUBB6, SCYGR5, SMPDL3A, CCDC74A, BCL2L12, CCNA2, PCSK4, REEP6, ECH1, LIPK,
KRTAP4-3, RASSF8, CES1, DYM, ADAMDEC1, ZNF664, INTS10, ZC3HAV1, RNF2, PPM1B, DLC1, PSMB5, TRAFD1, LURAP1L, EID1, PDGFD, RPN1, EBLN2, CCDC18, OR4M2B, HOXA5, SELENOH, PVR, TCERG1, ALDH1A2,
MS4A4A, RSBN1L, LENG1, MORC2, ALS2, PTGR2, FZR1, ICE1, RMDN1, CPNE3, CPNE9, HACD3, GZF1, IRF8, E2F7, PIK3CB, SRPK2, GRIPAP1, FMC1-LUC7L2, UPK1B, HIRIP3, TSHR, TRIM22, FAM110B, ZNF613,
TNFSF13B, WSCD2, OR51V1, RNF182, PRDX1, TRAPPC6A, MYOF, LCOR, GPR42, AGBL1, EXOC8, MDP1, SLC7A2, FBF1, OR5B2, ENTPD4, CD163L1, AP2A1, PCNX4, SYT4, SMIM20, PCNX3, TMED4, TMPRSS4, ZNF140,
OR2W3, KLKB1, EXT2, TAS2R19, SCYGR6, MEGF10, BRIP1, RPL23A, KRTAP27-1, WDR75, YAP1, SYF2, TNRC6B, CHPT1, MTRFR, ANKEF1, SEC62, RTP1, TAFA3, PRRG2, FABP4, CYB5R5, ZNF37A, CCDC175, CPA4,
RBM4, CANX, IQCF3, RPS11, MITD1, CSF3, FATE1, GEN1, IDO2, NRBF2, EMCN, ATP8A2, S100PBP, GPN2, PCDHB14, MYOT, TGM5, EFCAB13, SPPL2C, LIAS, RPL9, ZNF573, OR5T2, E2F8, PCDH7,
NDUFA9, AKAP3, LRP5, SOAT1, UQCRB, ARHGEF39, ACSS1, FFAR4, COX7B, CWC27, SIM1, CCDC61, IQCJ, KIR2DL4, OS9, ZNF75A, CSNK2B, COBLL1, METTL25, MAP3K11, PBOV1, PARD6B, METTL4, NDC80, CP,
ACVR2A, BTF3L4, ZDHHC13, OXR1, PDXDC1, OR4K15, TAS2R50, RAB34, PPFIA1, RAD54B, MPZL3, DNAJC5, TAFA2, DTX2, NELL2, FASTKD3, MBOAT4, ARRDC5, UHRF1, STMP1, RPS3A, UBA52, MIGA1, COX8A, ZNF530,
TMC5, OXT, SPATA31D1, RMND5B, ATP6V0A1, BTBD1, UGT2B7, RHEX, UGT2B17, HMGN2, TUBB8B, RXFP3, FBXW2, CDH19, RPL21, ZNF33B, CRYBB2, SMU1, ZNF471, RBM28, DMRTB1, PIWIL2, CNST, PRNP, MT3,
ASTE1, SGTA, SOCS4, TET2, OR4F17, SPACA3, PPT1, PDPN, PRKG1, TTC12, NUDT9, HSD17B3, GARIN4, EDN2, GHITM, FAABTP, PDE4B, ZNF620, ZNF619, TRPS1, PRDX3, MRPS30, EIF4G1, MZT2B, TNFRSF9,
LIPC, CFHR2, CMSS1, HNRNPK, PMEL, DYNAP, NSMCE2, CEP78, ZNF449, ZNF75D, TIPE3, SSU72L6, PCED1B, CYP1B1, GOSR2, COPS2, GAPT, PPARGC1A, AK1, LRRTM3, GDAP1, PXT1, KCTD20, CD163, ADGRL3,
AKAP10, OR8G5, STAT1, PRPS1L1, CPNE6, ARAP1, STARD10, SCRN3, CIRSR, OR2AK2, FSHB, GARIN6, WARS1, RPS3, OR5D18, UNG, OR5J2, TRIM64, SH3YL1, PLPPR2, DMAP1, LARS2, COMMD9, PIGB, BDP1,
CLCN4, SP140L, ABCC1, ZCWPW2, GPX1, ACSM2A, ECSIT, CSNK2A2IP, MORC3, AMBRA1, LEP, TDO2, SLC9C1, GLS2, HABP4, PPARD, MYPN, STPG2, WSCD1, ZBTB44, ACO1, MEST, MYZAP, PSMB3, BHLHE40,
USP43, TP53RK, TEK, SATL1, ZNF711, SMIM10L2B, TMED5, OAS3, PRR5-ARHGAP8, TRIM31, DPP7, RBM39
